Gene list: MP:0000230 abnormal systemic arterial blood pressure
Species: Mus musculus
Database: Enrichr library MGI Mammalian Phenotype 2017
Set type: genes associated with a phenotype

Genes (33):
Abcc9 Ace Acta2 Adra1b Adra2a Agtr1a Agtr2 Alox15 Aplnr Bach1 Crhr2 Cyp19a1 Drd2 F2r F2rl1 Fbln5 Gucy1b1 Hcrt Irag1 Kcnn4 Kras Nedd4l Nos3 Nppa Npr1
Pdc Pnmt Poldip2 Prkg1 Smtn Thbs1 Timp1 Timp3
